# tRNA nucleoside ribose methylation

Organism: Canis lupus familiaris
Source: Gene Ontology annotations
Aspect: biological process
Evidence codes: IBA biological aspect of ancestor; IEA electronic annotation; ISS sequence or structural similarity

The process that results in the modification of the sugar of a nucleoside in tRNA at the 2'O position.

Genes annotated directly (2):
- THADA (THADA armadillo repeat containing): involved in, IBA; IEA; ISS
- FTSJ1 (FtsJ RNA 2'-O-methyltransferase 1): involved in, IEA

Further genes annotated to more specific terms (1):
- WDR6 (WD repeat domain 6)

Identifier: GO:0002128
Parent terms: is a tRNA methylation
Child terms with annotated genes: wobble position ribose methylation (2)
